Gene set: neuron differentiation (GO:0030182)
Species: Caenorhabditis elegans
Database: WormEnrichr library GO Biological Process GeneRIF Predicted zscore
Set type: genes predicted for the term from their co-expression with genes already linked to it

Genes (200):
aat-3, aex-3, agr-1, ajm-1, alg-1, apa-2, arrd-4, ast-1, atf-2, atgp-1, attf-4, B0198.3, bam-2, bbs-9, bug-1, C05E11.3, C14A11.2, C16H3.3, C29H12.6, C35E7.4, C44H9.7, C56G2.4, cam-1, cdh-3, cdh-9,
ceh-20, ceh-22, ceh-31, ceh-34, ceh-6, cest-17, cfi-1, cfz-2, chd-7, che-2, chts-1, coh-1, col-76, cpna-5, crb-1, ctbp-1, cutl-26, cwn-1, daf-19, daf-3, ddr-1, ddr-2, dep-1, dex-1, dgn-1,
dip-2, dlg-1, dma-1, dsh-1, dyf-1, dys-1, ebax-1, efn-2, egl-30, egl-46, eri-12, exc-7, F07A5.4, F10E7.9, F10G8.8, F11D5.1, F13E9.11, F14B4.1, F20C5.6, F25F8.1, F28E10.1, F32D1.3, F33G12.6, F38B6.6, F46H5.4,
F47G4.4, F52G3.1, F53B3.3, F53B3.5, F54E4.3, faxc-1, fln-2, fmi-1, fmil-1, frm-2, ftt-2, gogo-1, grdn-1, hbl-1, hlb-1, hst-3.2, ifa-3, igcm-2, igcm-3, jac-1, jmjd-3.1, K01A2.3, K09F5.6, kal-1, lad-2,
ldb-1, let-526, lgl-1, lim-7, lin-11, lin-17, lin-59, lntl-1, lrch-1, lron-11, mab-20, madd-2, magi-1, max-1, mec-8, mig-10, miz-1, mks-3, mps-2, myrf-2, nab-1, ncam-1, ncx-3, nep-16, nlr-1,
nsy-1, nsy-4, osg-1, osm-12, pha-4, plx-2, ptp-1, ptp-3, ptr-25, ptrg-1, ptrn-1, R03H10.2, rabr-1, rga-2, rhgf-2, rig-1, rig-5, rpm-1, rrc-1, rsf-1, sax-3, scd-1, scpl-3, sdn-1, set-19,
sfrp-1, shn-1, slo-1, sma-9, spc-1, sup-12, sup-37, syd-1, syd-2, syd-9, syg-1, syg-2, T28D6.4, tag-278, tbx-2, toca-1, tsp-17, ttx-1, ttyh-1, twf-2, unc-115, unc-14, unc-24, unc-3, unc-30,
unc-44, unc-5, unc-53, unc-6, unc-70, unc-73, unc-86, vab-15, vab-3, W01C8.5, W03G11.4, W04A8.4, Y39G10AR.11, Y43F8C.3, Y64G10A.7, Y67D8C.9, Y73F8A.5, zag-1, zfh-2, zfp-1, zig-10, zig-8, ZK287.1, ZK512.1, zoo-1
